Organism: Escherichia coli K-12
Source: Gene Ontology annotations
Aspect: biological process
Evidence codes: EXP inferred from experiment; IBA biological aspect of ancestor; IDA direct assay; IEA electronic annotation; IEP expression pattern; IMP mutant phenotype; NAS non-traceable author statement

Genes annotated directly (30):
- bfr (bacterioferritin): involved in, IEA
- bolA (DNA-binding transcriptional dual regulator BolA): involved in, NAS PMID:27951647
- cirA (Fe-catecholate outer membrane transporter CirA): involved in, NAS PMID:2139424
- exbB (Ton complex subunit ExbB): involved in, NAS PMID:10383757; NAS PMID:12618451; NAS PMID:12746439; NAS PMID:2139424; 2 more
- exbD (Ton complex subunit ExbD): involved in, NAS PMID:10383757; NAS PMID:12618451; NAS PMID:12746439; NAS PMID:2139424; 2 more
- fecA (ferric citrate outer membrane transporter): involved in, NAS PMID:12618451
- fecB (ferric citrate ABC transporter periplasmic binding protein): involved in, NAS PMID:2651410
- fecC (ferric citrate ABC transporter membrane subunit FecC): involved in, NAS PMID:2651410
- fecD (ferric citrate ABC transporter membrane subunit FecD): involved in, NAS PMID:2651410
- fecE (ferric citrate ABC transporter ATP binding subunit): involved in, NAS PMID:2651410
- fecI (RNA polymerase sigma factor FecI): acts upstream of or within, IMP PMID:2254251 | involved in, NAS PMID:12644513
- fecR (ferric citrate regulator FecR): acts upstream of or within, IMP PMID:7752886
- fepA (ferric enterobactin outer membrane transporter): involved in, NAS PMID:10383757
- fetA (putative iron ABC exporter ATP-binding subunit FetA): acts upstream of or within, EXP PMID:24038693; IMP PMID:24038693
- fetB (putative iron ABC exporter membrane subunit FetB): acts upstream of or within, EXP PMID:24038693; IMP PMID:24038693
- fhuA (ferrichrome outer membrane transporter/phage receptor): involved in, NAS PMID:9353297
- fhuE (ferric coprogen/ferric rhodotorulic acid outer membrane transporter): involved in, NAS PMID:2162465
- fieF (Zn(2(+))/Fe(2(+))/Cd(2(+)) exporter): involved in, IDA PMID:15549269
- fiu (Fe catecholate outer membrane transporter Fiu): involved in, NAS PMID:12746439
- ftnA (ferritin iron storage protein): involved in, IMP PMID:10049371; IEA
- grxD (glutaredoxin 4): involved in, NAS PMID:27951647
- ibaG (acid stress protein IbaG): involved in, NAS PMID:27951647
- iscU (scaffold protein for): involved in, IBA
- mntH (Mn(2(+)):H(+) symporter): involved in, IBA
- rpoA (RNA polymerase subunit alpha): involved in, NAS PMID:12644513
- rpoB (RNA polymerase subunit beta): involved in, NAS PMID:12644513
- rpoC (RNA polymerase subunit beta'): involved in, NAS PMID:12644513
- rpoZ (RNA polymerase subunit omega): involved in, NAS PMID:12644513
- tonB (Ton complex subunit TonB): involved in, NAS PMID:10383757; NAS PMID:12618451; NAS PMID:12746439; NAS PMID:2139424; 2 more
- ybiX (PKHD-type hydroxylase YbiX): acts upstream of or within, IEP PMID:12746439 | involved in, IBA

Complexes and other annotated entities (10):
- fiu outer membrane transporter complex: involved in, NAS PMID:12746439
- Ferric-catecholate outer membrane transporter complex: involved in, NAS PMID:2139424
- Ferric-citrate outer membrane transporter complex: involved in, NAS PMID:12618451
- Ferrichrome outer membrane transporter complex: involved in, NAS PMID:9353297
- Ferric-citrate ABC transporter complex: involved in, NAS PMID:2651410
- Ferric-coprogen outer membrane transporter complex: involved in, NAS PMID:2162465
- bolA-grxD iron-sulfur cluster assembly complex: involved in, NAS PMID:27951647
- Ferric-enterobactin outer membrane transporter complex: involved in, NAS PMID:10383757
- DNA-directed RNA polymerase holoenzyme complex, Sigma fecI variant: involved in, NAS PMID:12644513
- ibaG-grxD iron-sulfur cluster assembly complex: involved in, NAS PMID:27951647

Further genes annotated to more specific terms (22):
- ccmA (cytochrome c maturation protein A)
- ccmB (cytochrome c maturation protein B)
- ccmC (cytochrome c maturation protein C)
- ccmD (cytochrome c maturation protein D)
- ccmE (periplasmic heme chaperone)
- efeB (heme-containing peroxidase/deferrochelatase)
- feoB (Fe(2(+)) transporter FeoB)
- feoC (Fe(2(+)) transport protein FeoC)
- fepB (ferric enterobactin ABC transporter periplasmic binding protein)
- fepC (ferric enterobactin ABC transporter ATP binding subunit)
- fepD (ferric enterobactin ABC transporter membrane subunit FebD)
- fepE (polysaccharide co-polymerase family protein FepE)
- fepG (ferric enterobactin ABC transporter membrane subunit FepG)
- fes (ferric enterobactin esterase)
- fhuB (Fe(3(+)) hydroxamate ABC transporter membrane subunit)
- fhuC (Fe(3(+)) hydroxamate ABC transporter ATP binding subunit)
- fhuD (Fe(3(+)) hydroxamate ABC transporter periplasmic binding protein)
- fhuF (ferric-siderophore reductase FhuF)
- nfeF (NADPH-dependent Fe(3(+))-chelate reductase)
- nfuA (iron-sulfur cluster carrier protein NfuA)
- pqqU (pyrroloquinoline quinone outer membrane transporter)
- zupT (divalent metal ion transporter ZupT)

GO term: intracellular iron ion homeostasis
A homeostatic process involved in the maintenance of a steady state level of iron ions within a cell.
Identifier: GO:0006879
Synonyms: cellular iron ion homeostasis
Parent terms: is a intracellular monoatomic cation homeostasis; is a inorganic ion homeostasis
Child terms with annotated genes: cellular response to iron ion starvation (2); iron import into cell (32)
